Organism: Mus musculus
Source: miEAA, miRTarBase mature

microRNAs (1):
- mmu-miR-425-5p

microRNA set: Kdm1a
